Compound: ML-3163
Species: Homo sapiens
Database: Probes & Drugs

Targets (4):
- MAPK14 (mitogen-activated protein kinase 14): biochemical pActivity 5.4
- MAPK13 (mitogen-activated protein kinase 13): biochemical pActivity 5.44; cellular pActivity 5.96
- MAPK11 (mitogen-activated protein kinase 11): biochemical pActivity 5.44; cellular pActivity 5.96
- MAPK12 (mitogen-activated protein kinase 12): biochemical pActivity 5.44; cellular pActivity 5.96
